Set: SOD3
Species: Homo sapiens
Database: Harmonizome dataset Pathway Commons Protein-Protein Interactions
Description: superoxide dismutase 3, extracellular. This gene encodes a member of the superoxide dismutase (SOD) protein family. SODs are antioxidant enzymes that catalyze the dismutation of two superoxide radicals into hydrogen peroxide and oxygen. The product of this gene is thought to protect the brain, lungs, and other tissues from oxidative stress. The protein is secreted into the extracellular space and forms a glycosylated homotetramer that is anchored to the extracellular matrix (ECM) and cell surfaces through an interaction with heparan sulfate proteoglycan and collagen. A fraction of the protein is cleaved near the C-terminus before secretion to generate circulating tetramers that do not interact with the ECM. [provided by RefSeq, Jul 2008] (NCBI Entrez Gene Database, 6649)
Link: http://www.ncbi.nlm.nih.gov/gene/6649
Set type: interacting protein
Association: protein-protein associations from low-throughput or high-throughput protein-protein interaction data
Measurement: association by data aggregation

Genes (4):
ATP7A, FBLN5, SLC30A6, SLC30A7
